leukocyte adhesion to vascular endothelial cell
Sus scrofa, Gene Ontology annotations

The attachment of a leukocyte to vascular endothelial cell via adhesion molecules.

Identifier: GO:0061756
Parent terms: is a leukocyte cell-cell adhesion
Child terms with annotated genes: leukocyte tethering or rolling (12)
Aspect: biological process
Evidence codes: IEA electronic annotation

Genes annotated directly (3):
- ITGB2 (integrin subunit beta 2): involved in, IEA
- GPR35 (G protein-coupled receptor 35): involved in, IEA
- ICAM1 (intercellular adhesion molecule 1): involved in, IEA

Further genes annotated to more specific terms (12):
ADD2 CX3CR1 GCNT1 ITGB1 JAM2 K7GLG1 PODXL2 SELE SELL SELP TNF VCAM1
